Organism: Gallus gallus
Source: Gene Ontology annotations
Aspect: molecular function
Evidence codes: IBA biological aspect of ancestor; IEA electronic annotation

Genes annotated directly (4):
- CSNK2B: enables, IEA; IBA
- HSP90AB1 (heat shock protein 90 alpha family class B member 1): contributes to, IEA
- PRKAG1: enables, IBA; IEA
- PRKAG2: enables, IBA; IEA

Genes annotated directly: enables, IEA (4):
APC, ANKRD54, A0A8V0ZUU8, RGCC

Genes annotated directly: enables, IBA (4):
- PRR5 (proline rich 5)
- KIDINS220
- PRR5L (proline rich 5 like)
- GCN1

Further genes annotated to more specific terms (167):
FAM20A, WNK1, CCNB1, AGRN, A0A8V0XIK0, GRM5, CD24, PAK1IP1, HTRA2, MAP3K12, RPLP1, ANKLE2, ERCC6, CCNF, SAV1, CCNO, NGF, CCNB3, A0A8V0XW03, A0A8V0Z9W4, CCNA1, RACK1, SPRY1, STK11, CCNK,
CCNI, MOB3B, NRG1, CAV1, SPRED1, HBEGF, MOB3A, AXIN1, TRIB1, CDK5R1, CCNL1, RAD50, SPRY4, CCNJL, DBF4B, SOCS3, A0A8V0YBG2, CDKN1B, CDKN1C, CCNA2, CKS2, HEXIM1, YWHAB, NBN, MAP3K13,
CKS1B, TAB1, WNT11, CALM1, PKIG, GPRC5C, TOPBP1, ATAD3B, MOB2, CCND1, STAP1, PARP6, SPRY2, FERMT2, CCNT2, PTPRB, CDKN2B, DAB2IP, STRADB, CCNH, ETAA1, QARS, MOB1A, GHRL, CCNC,
DELE, ERBB3, PPEF2, CCNL2, ALS2, TF, DUSP3, CEP43, INSR, PAK2, RPTOR, SH3BP5, AFAP1L2, CCND2, IGF2, A0A8V0X1T3, PARVA, GPRC5A, MAP2K1, DGKQ, IFT27, CCDC88A, CCNE1, SAP30BP, KAT2B,
PARP8, DBF4, MTCP1, EGF, CCNG1, MNAT1, FAM212A, NEK9, PREX1, CCND3, PTPRC, GSKIP, EGFR, ANKRD42, PRKAR2A, HSPA5, CCNJ, PKIB, DNAJC3, ANGPT4, PRKAR2B, LOC101751545, CCNI2, DUSP22, NOLC1,
CAMK2N1, CDKN1A, GREM1, EREG, PRKAR1A, PDE8A, SPRY3, DEPTOR, LRP6, ALKAL2, ALK, TNKS1BP1, STRADA, ABL1, CNPPD1, CDK5R2, CAB39, PRKRIP1, ALG3, CIT, NCKAP1L, SAMD15, PRKAR1B, MAPRE3, TOM1L1,
HYAL2, IBTK, LOC419242, PKIA, A0A8V0XAB0, MOB3C, TPX2, HSPB1, MLST8, INKA2, CCNT1, PARP16, CIB1, PREX2, GPRC5B, MBIP, SMCR8

GO term: protein kinase regulator activity
Modulates the activity of a protein kinase, an enzyme which phosphorylates a protein.
Identifier: GO:0019887
Parent terms: is a kinase regulator activity
Child terms with annotated genes: protein kinase inhibitor activity (62); cAMP-dependent protein kinase regulator activity (9); phosphorylase kinase regulator activity (1); calcium-dependent protein kinase regulator activity (2); cyclin-dependent protein kinase regulator activity (38); protein kinase activator activity (92)
